Organism: Homo sapiens
Source: Harmonizome dataset Pathway Commons Protein-Protein Interactions
Set type: interacting protein
Association: protein-protein associations from low-throughput or high-throughput protein-protein interaction data
Measurement: association by data aggregation

Genes (8):
CREBBP, ELAVL1, EP300, GATA3, MDM2, SDCBP, TP53, UBE2I

Gene list: SOX4
SRY (sex determining region Y)-box 4. This intronless gene encodes a member of the SOX (SRY-related HMG-box) family of transcription factors involved in the regulation of embryonic development and in the determination of the cell fate. The encoded protein may act as a transcriptional regulator after forming a protein complex with other proteins, such as syndecan binding protein (syntenin). The protein may function in the apoptosis pathway leading to cell death as well as to tumorigenesis and may mediate downstream effects of parathyroid hormone (PTH) and PTH-related protein (PTHrP) in bone development. The solution structure has been resolved for the HMG-box of a similar mouse protein. [provided by RefSeq, Jul 2008] (NCBI Entrez Gene Database, 6659)
Link: http://www.ncbi.nlm.nih.gov/gene/6659
